GO term: ceramide 1-phosphate transport
Species: Caenorhabditis elegans
Database: Gene Ontology annotations
Description: The directed movement of a ceramide 1-phosphate into, out of or within a cell, or between cells, by means of some agent such as a transporter or pore.
Identifier: GO:1902389
Parent terms: is a phospholipid transport; is a ceramide transport
Aspect: biological process
Evidence codes: IEA electronic annotation

Genes annotated directly (3):
- K08E4.2 (Glycolipid transfer protein domain-containing protein): involved in, IEA
- tag-296 (Glycolipid transfer protein domain-containing protein): involved in, IEA
- Y82E9BR.14 (Glycolipid transfer protein domain-containing protein): involved in, IEA
